Organism: Homo sapiens
Source: Harmonizome dataset PFOCR Pathway Figure Associations 2024
Set type: pathway
Association: protein-pathway associations extracted from figures in published literature
Measurement: association by literature curation

Genes (36):
APOA1 BIRC5 BRCA1 C1R C1S C2 C5 C8A C8B CCNA2 CCNB2 CDC20 CENPF CTLA4 ECT2 MASP1 MCM4 MKI67 NDST1 NEK2 NF2 PLG PLK1 PPARA PRC1
PSMB8 RAD51 SAA2 SPAG5 SPI1 SRC TACC3 TNF TNFSF8 TRAF6 UHRF1

Set: PMC2153436__F4
Immune Response and Cell Cycle Networks (Pathway Figure Optical Character Recognition, )
Study: PMC2153436
Link: https://pfocr.wikipathways.org/figures/PMC2153436__F4.html
